Organism: Homo sapiens
Source: ChEA3 tissue library, breast
Content: genes co-expressed with the factor in samples of this tissue

Co-expressed genes (300):
ZNF543, ZNF606, REST, ZNF772, ZNF737, SLC60A2, RP11-811I15.1, THSD7B, ZNF660, RP11-586E1.1, RP11-211A18.1, OR13K1P, HIGD1AP17, BST1, RP11-46D6.4, AC005154.7, HMGB3P2, RP11-344A7.1, ZNF417, PNPLA1, FRMPD2B, NKX2-4, SLC35F4, SPEM1, POLR3GP2,
IFNWP4, OR10AA1P, RP11-23B5.2, SPEM2, OR2AQ1P, AC018735.1, FAM90A4P, LL22NC03-84E4.11, CTD-2037K23.1, IGHEP1, RP11-46P12.1, RP11-567B20.1, FAM90A22, RP11-191H23.1, XRN1, STRADBP1, RP11-46D6.5, RP11-61K20.1, RP11-72M10.4, UGT3A1, POU4F3, XRCC6P5, AC017081.2, RP11-56P9.6, RP11-537H15.4,
RP11-301G19.2, KRT18P38, RP11-446H18.1, AK6P1, DUX4L32, ZNF473, USP17L8, RPL7P22, LRRC74A, RP11-384D10.1, AADACL3, RP11-272G22.3, ZNF254, RP11-81B10.2, NEXMIF, MTCP1, SAPCD2P3, EIF4E1B, CLEC4GP1, GSTA11P, PSORS1C1, TRIL, SPZ1, TUBB1P1, PSORS1C2,
CTBP2P4, OR5BJ1P, RP3-336K20__B.2, GLB1L, FRMPD2, RP3-422G23.4, MST1L, BRCC3P1, USP17L11, RP11-393N4.1, RP11-485B17.10, CTC-360J11.7, ZNF304, CTD-2126E3.5, TP53TG5, AP000721.4, OR7E111P, RP1-95L4.3, USP17L15, SCIMP, HCAR2, PFN1P12, RPL3P11, RPL7P12, RPS12P21,
RP11-687F6.4, TUBB8P11, OTUD4P1, USP17L17, PASK, HSPA12A, SLC1A7, IZUMO2, OR7E155P, USP45, GJB6, FRMPD3, ERG, TMEM72, SUN3, PFN1P4, USP17L9P, CPQ, SYT15, RYR3, ZNF552, PRPF38AP1, TLL2, MADCAM1, TMEM238L,
ZNF620, CTD-2530H12.5, POLR3K, CCSER1, RFTN2, RP11-432M8.5, OR4C48P, CH17-13I23.2, RP11-597D13.7, NDST2, RP11-321E2.2, AC019109.1, AKAP5, AC004893.10, LCE1A, EFHC1, RP11-622O11.5, NF1P8, RP11-166N6.3, USP17L6P, KB-1027C11.4, SCAI, SF3B1, MAK, STX1A,
LDB1, ZNF260, FAM90A24, ZNF418, RP11-1281K21.3, BLTP1, RP11-432M8.12, ZNF564, USP17L16P, RPL21P104, OTUD7B, HMGB1P39, ZNF229, IGKV1OR1-1, ZBTB37, ZFYVE16, LINC01347, SP3, ARHGAP42P4, OXCT2, DMXL1, PEX1, BRWD1, RP11-59E19.3, PFN1P3,
ZNF627, CPNE6, VNN3P, ARID2, MST1P2, CCNT2, MAGOH2P, MLECP1, LHX9, RP1-40G4P.1, USP17L14P, RALGAPA1, RP11-134E15.1, ZNF329, RP11-250H24.6, ZNF140, AC073465.1, SLC51B, ZNF510, BIRC6, RP11-67P15.1, C5orf47, LRRC37A15P, TTC21B, ZNF134,
MON2, PSMB3P2, SEC23IP, RBM12B, LRRC37A5P, ZNF816, ZNF843, ABC7-42404400C24.1, ERVK3-1, SETX, MCM9, UBN2, RICTOR, ZNF544, RUNX3, ZC3H11A, SPG11, RLN3, ZNF24, KYNUP2, FNIP1, ZNF518A, ZNF587, MATR3, PRELID3A,
ZDHHC21, FAM90A2P, MPPE1P1, AGMO, ZNF484, ZNF160, ABBA01000934.1, DUX4L46, ZNF761, ATAD2B, TUBB8P1, RP3-389A20.2, ZFX, SPICE1, INSYN2A, ZNF587B, RP11-359B20.1, COQ6, ZBTB8B, CFAP52, ZNF708, DNAJB14, SLC13A3, ZNF525, NF1P6,
RASGRP4, GOLGA8VP, SENP6, CIPC, AFAP1, ZNF227, AC009487.6, HAPSTR1, DCAF11, ZNF550, MGA, RP11-505K9.4, TUBB8P4, CHST5, ARHGAP42P5, ZNF226, ZBED6, MIER3, ZNF845, PATJ, TUBB3P1, DPY19L3, ZMYM2, MAP3K1, CEACAM20,
ZZZ3, TAF3, ZNF680, ZNF84, MROH8, ALMS1, MSS51, TNFRSF9, ARPIN, OR10AK1P, RP11-432M8.9, SLC17A4, FAM90A10, FAM90A26, LRBA, ZBTB41, TOGARAM1, ZNF43, ZNF583, ZNF814, TUBB8P6, ERCC6L2, FTLP6, CRAT, SYT6

Transcription factor: ZNF776 (zinc finger protein 776)
